long-chain fatty acid transmembrane transporter activity
Gallus gallus, Gene Ontology annotations

Enables the transfer of a long-chain fatty acid from one side of a membrane to the other. A long-chain fatty acid has an aliphatic tail containing 13 to 22 carbons.

Identifier: GO:0005324
Parent terms: is a fatty acid transmembrane transporter activity
Child terms with annotated genes: oleate transmembrane transporter activity (2)
Aspect: molecular function
Evidence codes: IBA biological aspect of ancestor; IEA electronic annotation

Genes annotated directly (5):
- ABCD2 (ATP binding cassette subfamily D member 2): enables, IBA; IEA
- SLC27A1 (solute carrier family 27 member 1): enables, IBA; IEA
- SLC27A6 (solute carrier family 27 (fatty acid transporter), member 6): enables, IBA
- SLC27A2 (solute carrier family 27 member 2): enables, IBA; IEA
- ABCD4 (ATP binding cassette subfamily D member 4): enables, IBA

Genes annotated directly: enables, IEA (5):
- ABCD3 (ATP binding cassette subfamily D member 3)
- FABP4 (fatty acid binding protein 4)
- CD36 (CD36 molecule)
- MFSD2A (major facilitator superfamily domain containing 2A)
- SLC2A1 (solute carrier family 2 member 1)
